Organism: Homo sapiens
Source: BloodGen3 blood transcription modules
Method: co-expression across 16 blood transcriptome conditions

Genes (41):
ZNF93 TSHZ3 TIMP2 UBQLN1 CITED4 KIAA0232 KDM6B ZFYVE16 ZNF20 SLC16A6 LAPTM4A HS.188979 CYRIA SEC24D TMX4 ATP6V1C1 JPT1 OSBPL2 LOC285550 PCGF5 FAS AGPAT2 MR1 CCDC88B UBTD1
CDC42EP3 C7orf25 ZMAT5 METRNL MLKL GHRL CSTA MAP3K20 SLC19A1 ZNG1E FSCN1 SLCO3A1 MILR1 STK3 NUP98 ASAH1

Module: M15.24
Module aggregate: A33
